Pathway: Salicylate-Sodium Action Pathway
Species: Homo sapiens
Database: SMPDB, Enrichment Map gene sets
Identifier: SMP0000708

Genes (29):
- AKR1C3 (aldo-keto reductase family 1 member C3)
- ALOX12 (arachidonate 12-lipoxygenase, 12S type)
- ALOX12B (arachidonate 12-lipoxygenase, 12R type)
- ALOX15 (arachidonate 15-lipoxygenase)
- ALOX15B (arachidonate 15-lipoxygenase type B)
- ALOX5 (arachidonate 5-lipoxygenase)
- CBR1 (carbonyl reductase 1)
- CYP2B6 (cytochrome P450 family 2 subfamily B member 6)
- CYP2C8 (cytochrome P450 family 2 subfamily C member 8)
- CYP2E1 (cytochrome P450 family 2 subfamily E member 1)
- CYP2J2 (cytochrome P450 family 2 subfamily J member 2)
- CYP2U1 (cytochrome P450 family 2 subfamily U member 1)
- CYP4A11 (cytochrome P450 family 4 subfamily A member 11)
- CYP4F2 (cytochrome P450 family 4 subfamily F member 2)
- CYP4F3 (cytochrome P450 family 4 subfamily F member 3)
- CYP4F8 (cytochrome P450 family 4 subfamily F member 8)
- EPHX2 (epoxide hydrolase 2)
- GGT1 (gamma-glutamyltransferase 1)
- GPX1 (glutathione peroxidase 1)
- LTA4H (leukotriene A4 hydrolase)
- LTC4S (leukotriene C4 synthase)
- PLA2G4B (phospholipase A2 group IVB)
- PRXL2B (peroxiredoxin like 2B)
- PTGDS (prostaglandin D2 synthase)
- PTGES (prostaglandin E synthase)
- PTGIS (prostaglandin I2 synthase)
- PTGS1 (prostaglandin-endoperoxide synthase 1)
- PTGS2 (prostaglandin-endoperoxide synthase 2)
- TBXAS1 (thromboxane A synthase 1)
